trans-synaptic signaling by nitric oxide, modulating synaptic transmission (GO:0099555)
Mus musculus, miEAA, GO Annotations indirect mature

microRNAs (1):
mmu-miR-9-5p
